# KAT6A

Organism: Homo sapiens
Source: miEAA, NPInter mature

microRNAs (6):
- hsa-miR-3681-3p
- hsa-miR-128-3p
- hsa-miR-223-3p
- hsa-miR-877-3p
- hsa-miR-193b-3p
- hsa-miR-216a-3p
